# ZNF207 (zinc finger protein 207)

Organism: Homo sapiens
Source: ChEA3 tissue library, breast
Content: genes co-expressed with the factor in samples of this tissue

Co-expressed genes (300):
NR2C2, NF1, SMG1, HNRNPU, PHC3, DDX17, PAXBP1, SFPQ, LRRC37BP1, LRRC37A4P, RBM26, ANGEL2, ASH1L, OGT, UBN2, INO80D, RBM12, FUBP1, MYSM1, IPO9, ZNF518A, ICE2, SPG11, CCNT2, AP000769.1,
ATF7IP, PTAR1, SMG1P1, CCDC14, WDR26, YTHDC2, ZNF507, DMTF1, NOTCH2NLA, VPS13D, ATM, DNAH14, TAS2R3, RBM12B, TBL1XR1, SMG1P3, TAOK1, XRN1, TRPS1, CHORDC1, RHOT1, SMCHD1, U2SURP, PTBP2, BMS1P2,
KANSL1, ETNK1, USP45, N4BP2L2, CEP192, ZNF644, ATR, ZDHHC21, RELCH, CLOCK, BMS1P1, BTAF1, MDM4, DRC9, RBM39, LRRC37A2, ZNF460, CTDSPL2, LATS1, NBR1, KHDC4, VPS13C, INTS6, TASOR, ZNF197,
HNRNPH1, SUZ12, RP11-421E17.4, USP34, ZNF451, USP24, AC092881.1, CPD, MON2, HSPA8P3, ZNF655, PANK3, SHPRH, BTBD18, RP11-488L18.4, ZBTB37, OMG, RP11-1023L17.1, RALGAPA1, ZNF621, YTHDF3, DENND11, CPSF6, MCM9, TARBP1,
LRRC37B, ZNG1A, UTP6, TENT2, HIVEP1, ALMS1, LIG3, RP11-95J11.1, ANKRD17, TRA2B, DCUN1D4, DYRK1A, RBM33, ARFGEF1, TRMT13, RFFL, MARCHF1, RP11-506H20.2, CRLF3, DNAJB14, FAM111A, TRAPPC8, ARID1B, CEP350, LTN1,
SEC61A2, VCPIP1, CCP110, NBR2, BCLAF1, KDM6A, DIS3, HNRNPDL, SETX, PRR14L, GPATCH2L, MKLN1, SLC10A5, RP11-274B21.1, CTNND1, NAA25, LEAP2, NFAT5, ELK4, WASH5P, OXNAD1, UHMK1, B3GALT2, VPS13A, ZMYM1,
ZNF326, ZFX, ARHGEF38, CREB1, TAS2R64P, OTUD4, ZNF587B, BLTP1, HEATR1, STRN, ZRANB2, ZNF407, HNRNPH1P1, PFN1P2, SMC5, BIRC6, TTC14, NHLRC2, HAPSTR1, CD46, TAF1, ZC3H11A, RP1-224A6.8, AFF1, GEN1,
HELLS, NPAT, FAM13B, PSMD10P1, RUFY2, CH17-64J14.4, MTX3, THADA, RGPD8, HEATR5B, AQR, USP15, YY1AP1, TP53BP1, RP11-203L2.3, RANBP2, GPBP1L1, APAF1, MRPL57P8, TMEM161B, TRIM52, CTC-421K24.1, RICTOR, PTCD3, PPHLN1,
USP25, ZNF107, RP11-767L7.1, DCAF16, WEE1, PREPL, NUFIP2, REV1, HP1BP3, WAPL, TOR1AIP2, ITGB1BP2, BLTP3B, ZNF736, GATAD2B, FNIP1, SMG1P4, PRDM2, EXOC8, RP11-797H7.1, PDHA1P1, LRBA, ICE1, EFCAB7, CEPT1,
GK5, USF3, ATAD5, KPNA4, WDFY3, FOXJ3, VPS13B, CBX5, HELZ, ZNF594, MAP3K2, CLASP2, RNF111, DMXL1, ZNF33A, CDC73, PCBP2P1, SMARCAD1, ZMYM4, RP11-17E4.1, SENP6, WDR7, LRIG2, RASA2, TARDBP,
SLC4A7, ZBTB44, SNAPC3, RAPGEF6, MGA, MATR3, PHF20L1, DPP8, PARP14, RP11-829H16.5, FAM135A, TRIP12, ZZZ3, WDR5B, USP54, PIK3CA, MTCO1P55, SSH2, SETD2, PIK3C3, COA1, PRPF39, TMEM106A, NPEPPS, WNK1,
POLG2, POGK, CEP97, FIGNL1, RESF1, FNTA, SRSF10, CPEB4, MTRNR2L8, PTBP3, ZNF514, RNF169, FRYL, KPNA1, ABCA11P, MEF2A, RIF1, RP11-437B10.1, PARGP1, UHRF2, ZNF639, C2CD5, NIPBL, TAS2R13, XXBAC-B562F10.11
